Gene list: central vacuole
Species: Homo sapiens
Database: Harmonizome dataset COMPARTMENTS Text-mining Protein Localization Evidence Scores
Description: A membrane-enclosed sac that takes up most of the volume of a mature plant cell. Functions include storage, separation of toxic byproducts, and cell growth determination. (Gene Ontology, GO_0042807)
Set type: cellular component
Association: protein-cellular component associations from automated text-mining of biomedical literature
Measurement: association by text-mining

Genes (45):
- AKAP5 (A-kinase anchoring protein 5)
- OSTM1 (osteoclastogenesis associated transmembrane protein 1)
- TPCN2 (two pore segment channel 2)
- WNT10A (Wnt family member 10A)
- ABCC3 (ATP binding cassette subfamily C member 3)
- PIKFYVE (phosphoinositide kinase, FYVE-type zinc finger containing)
- EN1 (engrailed homeobox 1)
- EXOC2 (exocyst complex component 2)
- NPB (neuropeptide B)
- RAPGEF1 (Rap guanine nucleotide exchange factor 1)
- HMBS (hydroxymethylbilane synthase)
- PAH (phenylalanine hydroxylase)
- RNH1 (ribonuclease/angiogenin inhibitor 1)
- EXOC7 (exocyst complex component 7)
- PLEK (pleckstrin)
- AGPS (alkylglycerone phosphate synthase)
- PPA1 (inorganic pyrophosphatase 1)
- SEC13 (SEC13 homolog, nuclear pore and COPII component)
- HMGA1 (high mobility group AT-hook 1)
- FECH (ferrochelatase)
- SRI (sorcin)
- DNAH8 (dynein axonemal heavy chain 8)
- VPS4A (vacuolar protein sorting 4 homolog A)
- PGRMC1 (progesterone receptor membrane component 1)
- SEC61A1 (SEC61 translocon subunit alpha 1)
- MT-ATP8 (mitochondrially encoded ATP synthase 8)
- ATP11A (ATPase phospholipid transporting 11A)
- HMGA2 (high mobility group AT-hook 2)
- GAA (alpha glucosidase)
- CAT (catalase)
- TFRC (transferrin receptor)
- GSTA3 (glutathione S-transferase alpha 3)
- GSTA4 (glutathione S-transferase alpha 4)
- GSTA2 (glutathione S-transferase alpha 2)
- GSTA1 (glutathione S-transferase alpha 1)
- GUSB (glucuronidase beta)
- SHKBP1 (SH3KBP1 binding protein 1)
- RAP2B (RAP2B, member of RAS oncogene family)
- ACP3 (acid phosphatase 3)
- NPM1 (nucleophosmin 1)
- SAR1A (secretion associated Ras related GTPase 1A)
- ARF3 (ARF GTPase 3)
- RAB1B (RAB1B, member RAS oncogene family)
- CP (ceruloplasmin)
- NUCLEOLIN (nucleolin multifunctional protein)
